GO term: clathrin coat assembly
Species: Candidozyma auris
Database: Gene Ontology annotations
Description: The process that results in the assembly of clathrin triskelia into the ordered structure known as a clathrin cage.
Identifier: GO:0048268
Synonyms: clathrin cage assembly
Parent terms: is a protein-containing complex assembly
Aspect: biological process
Evidence codes: IEA electronic annotation

Genes annotated directly (2):
- B9J08_004411: acts upstream of or within, IEA
- CJI97_004474: acts upstream of or within, IEA
